# Liver-erythrocyte

Organism: Homo sapiens
Source: Enrichr library Tabula Sapiens
Set type: marker genes of a cell type
Resource: https://tabula-sapiens-portal.ds.czbiohub.org/

Genes (100):
TRIM58 GYPC EEF1A1 ALAS2 RPL18A RPL7A RPS2 RPL12 RPL18 FTH1 H3-3A RPL19 HBA2 MT-ATP6 TOP1 YBX1 APOC3 HBD TPT1 MT-CO2 PTMA RAD23A UROD RPS28 AHSP
TUBA1B OAZ1 RPL37A HEMGN MT-CO1 SLC25A39 EIF1 RPL8 RPL35A AMBP SPTA1 BSG FGG H4C3 MIMS2 RPS11 RPL13A HBA1 SNCA FGB RPS9 RPLP0 RPL29 RPL41 RPS5
SERPINA1 TFRC RPS18 RPS21 GUK1 SLC4A1 ORM1 RPLP2 UBA52 HMGB2 CA1 RPL30 RPS6 RPL3 APOB MT-CYB RPS15 UBB HSP90AA1 MT-CO3 RPS27 BNIP3L CA2 RPL21 ALB
RPS14 RPS3 FTL RPS29 RPL28 HBB APOA1 FGA RPS8 GLRX5 RPL11 RPL32 FGL1 YBX3 TTR RPLP1 RPS27A ATP5F1E SLC25A37 RPS19 PRDX2 HMBS MT-ND4 RPL37 BLVRB
